Organism: Mus musculus
Source: Mouse Genome Informatics, Mammalian Phenotype annotations of single-gene genotypes

Genes whose perturbation gives this phenotype (3):
- Dll4 (delta like canonical Notch ligand 4): Dll4<tm1Grid>/Dll4<+> PMID:15466160
- Eng (endoglin): Eng<tm1Dyl>/Eng<tm1Dyl> PMID:10348742
- Vezf1 (vascular endothelial zinc finger 1): Vezf1<tm1Stmn>/Vezf1<tm1Stmn> PMID:15882861

Phenotype: blood vessel atresia
abnormal closure or absence of the lumen of one or more blood vessels
Identifier: MP:0000265
Synonyms: atretic blood vessel
Parent terms: is a abnormal blood vessel morphology
